# CAGAUAG

Organism: Gallus gallus
Source: miEAA, miRBase Seed family mature

microRNAs (1):
- gga-miR-7465-5p
